Factor: SMC6 (DNA repair protein SMC6)
Species: Saccharomyces cerevisiae
Database: ChIP-Atlas target genes
Method: ChIP-seq peaks within 5 kb of the transcription start site, averaged over public experiments; at most 1,000 genes are listed

Genes ranked by mean peak score (1000):
YLR162W, YLR161W, YLR159W, YLR159C-A, YLR157C-C, YLR156W, YLR156C-A, YLR154C-H, SHH4, RRT15, PUS5, MAS1, ASP3-4, ASP3-3, ASP3-2, ASP3-1, RPB2, PDR5, UBP11, PCK1, PCC1, ESL2, NCS2, MLS1, DMA2,
DCP2, YNR077C, YNR075C-A, PAU6, PAU18, COS10, AIF1, YGK3, TRM13, TRM11, RPL25, RPL23A, MSI1, MDH2, HRP1, TRP1, SOK1, SNQ2, GAL3, RPB7, PDR15, MRP20, DIT2, DIT1, SNX4,
NUP192, LOH1, IRC18, TPO1, ISA1, HSP104, GPI13, FRA1, TMC1, RSB1, RAT1, ETT1, TPS2, SNF11, PPX1, PPH3, PAA1, IPT1, FMP16, DOA4, URA3, TIM9, PMP2, MMS21, EAF5,
URE2, PDR16, JJJ1, ELA1, CSL4, VPS28, TIM50, MFM1, CWC27, ALD6, YPR063C, YMC1, UBA3, ROX1, JID1, ISA2, HOS1, FCY1, ARO7, SPP1, RDS2, ODC1, ISU1, GIP3, COX11,
YSH1, YLR285C-A, PUT7, YLR278C, NNT1, ECI1, UPC2, AHA1, ADR1, YGR035W-A, YGR035C, TIM21, RPL26B, ORM1, CAX4, ACB1, YLR464W, YHR218W, YFL066C, YEL076C-A, YEL076C, TDA1, JNM1, HER2, HAS1,
GOT1, ABZ2, YRB2, YIL060W, YIL055C, VHR1, SNP1, RGI2, ARC15, ZRG8, YER039C-A, YER034W, PHM8, KRE29, HVG1, GLN3, EDC2, ARB1, YAH1, VIK1, RPL36B, GYP5, NCE103, IDH1, GPI15,
BDP1, UBC8, UBC4, UBC12, UBC11, TEC1, SPT7, SEC18, MIS1, KNS1, DPS1, COX19, STL1, PAD1, HSP31, FIT1, FDC1, YMC2, VID24, SIF2, IML3, EXO84, AIM3, VID22, STP3,
SEC61, PSY3, FBP1, CTF3, CSR1, SOH1, SCS3, RSM23, MON1, MET13, CWC23, SYC1, MPC54, LAS17, GAC1, DCI1, SMX3, SEC23, GDB1, DPM1, YPK2, YMR105W-A, LAF1, SRT1, PGM2,
PGM1, STT4, SRL1, PUS7, IMH1, ESA1, ENV9, DGA1, CLP1, CDA2, CDA1, APC5, YOR192C-B, YLR410W-B, YLR410W-A, YGR161W-C, YGR161W-B, YGR161W-A, YFL002W-B, YFL002W-A, YER138W-A, YDR261W-A, YDR210W-B, YDR034C-D, YCL020W,
YCL019W, RTS3, NSR1, MTR3, YPL071C, YPL068C, RGL1, MUK1, BTS1, YRF1-8, YRF1-7, YRF1-6, YRF1-5, YRF1-4, YRF1-3, YRF1-2, YRF1-1, YOS9, YML133C, YLL066C, YHL050C, YER189W, YER188C-A, YER187W, YER186C,
YEL075C, YBL111C, UBC9, UBC5, TOG1, TGL2, SRF1, RPL41B, RPL35B, RPL35A, RDI1, PUG1, PPH21, MAK21, CDC53, POA1, KAP104, GAL7, GAL1, GAL10, FUR4, SRL2, SIC1, GAL2, EMP46,
BOS1, YJR096W, SFC1, RPL43B, RPL37A, JJJ3, IME1, FIP1, OSI1, YKL070W, YKL068W-A, NUP100, SLS1, RRN5, PUT1, DPH6, GIS1, DNF2, YNL034W, YNL033W, YNL019C, SIW14, KTR5, HIS4, HHT2,
HHF2, CRZ1, YPR137C-B, YPR137C-A, YPL257W-A, YNL054W-A, YLR227W-B, YLR157C-A, YJR028W, YJR027W, YGR038C-B, YGR027W-A, YER137C-A, YDR365W-A, YDR261C-C, YAR010C, TAZ1, MEP3, LOA1, KAR3, YHR214W, YHR213W-B, YHR213W-A, YHR213W, YHR212W-A,
YAR068W, YAR066W, YAR064W, NTH2, HTB2, HTB1, HTA2, ECM15, SDH9, YJL043W, RTT101, GYP6, AIM22, UFO1, SIA1, RPM2, PRE8, PAB1, LOS1, IDH2, EFT2, EFT1, BAG7, AIM33, VMA13,
TIP41, TIF5, SPO24, GLN1, ERV2, YAT1, YAR035C-A, DFP2, KTD1, SWH1, PRM9, MST28, YGR067C, VHT1, ROM1, ART5, YDR131C, FIN1, NRS1, SPT8, OSW2, MNL2, ERG3, YGR240C-A, YAP1802,
SDA1, PFK1, MPC3, LSC2, YDR170W-A, SUP35, SEC7, HSP42, ARG82, YMR253C, YMR247W-A, HOR7, GTO3, GFD1, GAD1, COX7, YKL107W, SLD2, KTI12, HAP4, ABF1, YOR342C, YDR210W-A, ZPS1, YOL155W-A,
HPF1, XDJ1, SUL2, NYV1, GEP5, ALT1, YHR033W, SLT2, RRM3, PIH1, NEL1, ERC1, BRL1, VPS8, SSA1, SPO7, MDM10, FUN14, ERP2, ERD2, EFB1, YBL044W, PSY4, PRE7, FUI1,
EDE1, ECM13, COR1, UBC1, SDS23, RAD6, PRM8, OLE1, GEP7, ERV14, VPS62, SKN1, CBF2, BTN2, VPS1, PAP1, MRP17, MET14, DNM1, DID4, BYE1, AUR1, YPR127W, YLH47, SCD6,
NAT3, CTR1, ANT1, YRO2, YBR053C, RFS1, REG2, REB1, YAP1, MRPL39, GIS4, ERG6, YPR158C-C, YOL103W-A, YML040W, YLR256W-A, YLR227W-A, YJR026W, YGR038C-A, YDR365W-B, YDR261C-D, SYM1, NDL1, CQD2, HAP1,
YAL067W-A, PAU8, WHI5, TGL5, OST3, LPX1, YRB1, YDR003W-A, RMD1, RCR2, NTH1, NHP10, MCD1, SAT4, RVS161, PGK1, ADY2, ADP1, URA2, TRK1, CPS1, ZWF1, NAR1, LAP3, KEX2,
VHR2, RRT13, RGI1, ICL1, YHL049C, DDI3, DDI2, COS1, YDR444W, SSN2, DOT1, APT2, YRB30, YIP5, YGL159W, SUT1, RAD54, AIM14, TYE7, REV1, PIL1, PDC6, NNF2, CTT1, TFB1,
SUM1, SRB7, PMT7, GIC2, YOL029C, YOL024W, YLR462W, YJL225C, YIL177C, YAP7, VTH2, VTH1, PAU14, PAU1, MIM1, MDM38, LAG2, IFM1, PHM7, MHF1, DUF1, ATG34, ADH1, NGR1, ERV15,
DUR12, AME1, TPO2, PRE9, PAC1, LSB1, YDR524C-B, SPS2, SPS1, SNA2, RBA50, HLR1, AGE1, STP4, SIT4, NPC2, MRP10, LHP1, KNH1, FAD1, YPP1, TIF34, SWP1, SNG1, RPS16A,
PMT6, NDE1, FYV8, TOP3, EST1, ECM22, CDC42, BNA5, YBP2, PYC1, PUS2, MRH4, DUO1, ALG2, YPR202W, YOR394C-A, PAU22, PAU21, ERR3, ERR2, ERR1, YNL146W, AMK1, MPF1, YCK2,
TPC1, RRP46, RPC31, PGA2, MFA2, LSM7, INN1, GIM3, ASK10, ALF1, YER137C, YER134C, GTA1, TCA17, IES6, GLY1, GDI1, GDA1, FRD1, TSC11, TRP2, MET6, IES5, YPF1, YKL096C-B,
YJU3, YJU2, UTP11, MTC2, CWP2, CWP1, YJL218W, REE1, IMA4, IMA3, HXT9, YDR042C, RSM10, NRG1, ENA5, ENA2, ENA1, YOR097C, RPS7A, RKI1, ARF3, TOR2, PTK1, PEX1, MNN4,
YGR054W, YGR050C, UFD1, TFC4, SCM4, FMP48, YFR035C, SMC2, RSC8, RRT5, RPL2A, RPL29, QCR6, PHO4, IRC5, CDC26, YPL257W-B, YOL103W-B, YML039W, YLR157C-B, YER138C, VPS71, RRN11, CAT2, YLR460C,
PAU4, UTR5, SPF1, RAD23, MTC7, MCM3, HYP2, ANP1, THI11, SOR2, SOR1, HXT16, HXT15, AAD10, YGP1, RPL42A, PGA1, IGO1, CBK1, ASI2, YOR032W-A, HMS1, EXO1, DFG16, AKR2,
YNG1, YGL007C-A, YGL006W-A, RPL3, PMC1, PMA1, MSA1, LEU1, CYT1, CYC1, THI7, FAR10, PAU9, PAU12, COS6, YNR071C, HXT17, DSF1, STB6, STB4, SPO20, SOK2, YPL113C, PEX25, GDE1,
CAR1, BEM3, YOR105W, VAM3, RAS1, PIN2, OST2, NUP1, KTR1, CRC1, YFL064C, YDR541C, YAP1801, TDA11, SOL3, PEX18, PAU10, MPC2, ACO2, ACO1, YOS1, VTC1, TDA2, RPS24A, PTP3,
ALD5, MRX19, AIT1, RPL41A, LYS20, INH1, YJL136W-A, YJL132W, YCL042W, TIF2, TIF1, RPS21B, PDI1, MRS3, MGR1, LCB3, GLK1, GLG2, GID7, EMC1, ATG22, AIM23, YDR261W-B, YAP6, SWM1,
SOM1, RKM4, PRB1, PCM1, HSP78, HAT2, EXG2, CIN8, YGL185C, TPN1, STR3, SIP5, SEC39, RPL13B, MRPL4, MND1, LSM3, GTS1, ECM30, DIF1, CAR2, BBC1, ATG1, YCR024C-B, YCR023C,
SLM5, RHB1, PMP1, NPP1, ATG18, PAU5, GAT1, FRS2, EPL1, BUD27, ZPR1, YGR210C, TRX2, SLI1, SER2, RTA1, MVB12, CIR1, PUP2, NOP19, GND2, GCN5, ENO2, ENO1, COQ6,
NPP2, GTT3, EDC3, YGR146C-A, VPS13, UTR4, UBI4, RUB1, RPS27A, RPL24B, PRP19, NAT2, GRC3, ENT4, ECL1, CYC7, CCM1, AXL1, DPM2, YIL102C, XBP1, SGA1, FYV10, FMC1, THI13,
AAD4, UBX4, TVP18, NAT4, MOT3, IRC21, AVO2, ABF2, TSR4, TAT2, SNT309, RPL16B, RPL11A, PRE2, MRPL51, FHL1, DIS3, POP6, NAG1, MSP1, IMO32, GSC2, ERV1, YGR204C-A, YGR201C,
YCH1, TDA10, PCT1, ELP2, ADE3, YMR196W, RPL36A, MRPL24, ICY1, CMC4, YPR203W, YOR268C, YML131W, YLL056C, YHR219W, YFL068W, YFL065C, YER190C-B, YDR249C, YDR248C, YDR246W-A, YCT1, VPH1, VHS1, TRS23,
PRP28, PNT1, PEX5, PAM1, MNN10, JLP1, HXT7, HXT6, HXT3, HRK1, COS3, COS2, PYK2, PUT4, CIN1, SFB3, HXT5, HXT1, YOL057W, YLR419W, URA4, TDH3, RPN13, PRS5, PRO2,
MYO2, MAM3, LDB19, HIP1, GPD2, GPD1, FRT1, CRH1, CDC73, BUB1, ARG1, APM4, URA7, SWC5, SLX1, ROT2, PBP2, OM14, MCX1, DAD3, YHR007C-A, TDA3, STP2, SOD2, RPL27A,
POL1, PEX22, OAF1, MET4, LEU4, INP52, GPB2, FLC2, ERG11, ACS1, YEA6, MIT1, GCN4, YER053C-A, PIC2, HIS1, GIP2, FCY2, TBS1, SPP381, RPB5, RIB7, CNS1, ARA1, APD1,
YNR014W, URK1, SMM1, PHO91, YBR298C-A, PHO89, MAL33, MAL32, MAL31, MAL12, REC114, PSO2, KIN2, JLP2, IOC2, GIS3, GID8, GAT2, ERG29, CIN4, ARO5, SNF4, PRP43, COQ8, CDC20
